Compound: Permethrin
Species: Homo sapiens
Database: DSigDB
Evidence: text mining of abstracts

Genes named with it (11):
- CYGB (cytoglobin): PMID 21858101, 22732326, 22881714, 20629774, 21814485, 24897853
- TRAPPC9 (trafficking protein particle complex subunit 9): PMID 22859315, 21655147, 21745691, 22899460, 20551995, 21410986
- PALLD (palladin, cytoskeletal associated protein): PMID 23427658, 21656043, 20817256, 23413696, 23378968, 22177544
- NR4A2 (nuclear receptor subfamily 4 group A member 2): PMID 22056222, 25048945, 23566817, 23174539, 22804098
- DDT (D-dopachrome tautomerase): PMID 21812972, 23427658, 22329266, 21818678, 22028610, 22974492
- ACHE (acetylcholinesterase (Yt blood group)): PMID 21756140, 22503679, 24519478, 23222943, 21264325, 24140745
- SLC7A1 (solute carrier family 7 member 1): PMID 22006263, 24337996, 24519478, 21787640, 23713974, 24140745
- FLT3LG (fms related receptor tyrosine kinase 3 ligand): PMID 22048778, 22017102, 23393763, 23687855, 24070872, 21404865
- ZNF469 (zinc finger protein 469): PMID 22107570, 22243177, 24957467, 22129727, 23221260, 24679310
- KRT6B (keratin 6B): PMID 20101497, 23930601, 22203521, 23266070, 22811371
- CYP2B6 (cytochrome P450 family 2 subfamily B member 6): PMID 22242119, 21858101, 22194179, 20629774, 24155662, 24317224
